Cell type: Monocytic myeloid-derived suppressor cell, Peripheral blood, Breast Cancer
Species: Homo sapiens
Database: CellMarker 2.0
Papers: SPARC Is a New Myeloid-Derived Suppressor Cell Marker Licensing Suppressive Activities. Frontiers in immunology 2019 (PMID 31281314)
Tissue: Peripheral blood
Condition: Breast Cancer

Marker genes (3):
- CD14 (CD14 molecule): experiment (PMID 31281314)
- CD33 (CD33 molecule): experiment (PMID 31281314)
- ITGAM (integrin subunit alpha M): experiment (PMID 31281314)
